Primary ulcer of intestine
Homo sapiens, DisGeNET, all sources

UMLS: C0151971
Class: Disease or Syndrome

Score below 0.1, mostly text-mined (13):
- TNF (tumor necrosis factor)
- CISD2 (CDGSH iron sulfur domain 2)
- CSF3 (colony stimulating factor 3)
- CYP2B6 (cytochrome P450 family 2 subfamily B member 6)
- EGF (epidermal growth factor)
- FGF7 (fibroblast growth factor 7)
- FGF10 (fibroblast growth factor 10)
- GH1 (growth hormone 1)
- HSPA6 (heat shock protein family A (Hsp70) member 6)
- NOS2 (nitric oxide synthase 2)
- PLA2G4A (phospholipase A2 group IVA)
- SLCO2A1 (solute carrier organic anion transporter family member 2A1)
- TLR4 (toll like receptor 4)
